hsa-miR-3170
Homo sapiens, Harmonizome dataset TargetScan Predicted Nonconserved microRNA Targets

Link: http://www.targetscan.org/cgi-bin/targetscan/vert_70/targetscan.cgi?mirg=hsa-miR-3170
Set type: microRNA
Association: target gene-microRNA associations predicted using nonconserved miRNA seed sequences
Measurement: association by computational motif search

Genes (463):
FXN EPHA3 ESS2 SPMIP6 DDIT4L PTGER2 IDNK NKAPD1 XYLB IGLL5 ALDH8A1 UFL1 PPP1R3A GUCA1B PPM1H CCR1 C5orf22 LEPROT IMPG1 CAMTA1 OAS2 H3C11 PLGLB1 PLGLB2 TRANK1
AKR7A2 AQP6 FHOD3 LTN1 TNFRSF11B CFAP210 ZNF345 SELENOI ACER2 PI4KB H2BC4 SUMO3 ZNF470 PHF20L1 TMEM214 NBN ABTB3 SCYL3 F8 KIAA1549L CXCL1 ZSCAN12 DLGAP4 ORC3 TRA2A
CEACAM8 C19orf84 PECAM1 C3orf38 PTGS1 COLEC10 ENTREP3 PABIR3 AOPEP TUT7 MREG ETV1 CHRM2 LSM2 NAALAD2 MRPS18B SERTM1 H2BC18 ZNF160 COPS7A FOXA1 SYN1 PTPN2 MCOLN2 DNAJC21
RABL3 HINFP TANC2 PBX2 DPYSL5 ZNF772 SLC14A1 RIMS2 ARHGAP12 MB DEFB132 CAPN1 TNNC1 GLTP SNAP91 CYP4F2 IQSEC1 USP44 ZFP42 FOXC1 LRRC25 TEAD4 CYP4F3 NEDD9 C22orf39
LRIT3 CC2D1A GCA ASB6 CCKBR ANKRD34A DNAJC8 KRT73 GOLT1B ERBB3 NCAN PLD2 MPIG6B ANKRD13A SLC29A2 EXOC3L2 PMP22 PDZK1IP1 SNRNP35 TP53I11 SP140 SLA2 TRPC6 CD22 SEMA4D
PTK7 LRP8 FOXP3 DLG3 SLC38A4 POC1B DAZAP2 CHST10 TENT5C TRIM11 GCK MST1R ST8SIA4 NFE2L1 TMPRSS4 CACNA1B CD8B CHRNA2 MIA3 NBPF3 OTUD7B IVL RASGRP4 TIPRL RASAL2
CCND1 UBE2D1 NKAIN4 ERVFRD-1 UBE2B GALNS TAC3 CAPN14 PRDM9 ZMYND8 LRRC41 TMEM183A TMEM183BP ANKRD28 NBPF15 SEC14L2 SHC4 NALF2 ZNF623 NYNRIN MINDY4 PEX10 BCAM C15orf40 WASF2
VAV2 NBPF11 SNTA1 SEC24C GABRP MBL2 PGCKA1 ZNF592 MEOX1 SFT2D3 NKAIN3 DMPK PIAS3 RHOBTB1 SLC26A9 DPH6 CATSPER1 RBM27 THBS2 COL1A1 KDELR3 B3GNT3 EFTUD2 PJA2 PRDM2
FAM216B KIR2DL5B SUSD2 TPM3 PCSK6 EPB41 CPT1A PAM MBNL2 ZNF629 P2RY6 PRR34 MCTP2 TCF21 PCDHB15 UNC119 RECK PRKCH ZDHHC21 VPS33A XPNPEP2 UBR7 PARD3B CASP3 SOX13
EMC1 DGKI SON STK32B ASCL4 REXO1L1P SMIM14 ARL8B CNGA3 CSAG1 ARHGAP31 SRSF2 PLXDC1 SPINK5 ZNF431 PARVB GPI ETV3 TMCC1 PGBD5 LMOD3 VIPR2 RUSF1 ATAT1 SLC4A7
TLN1 DORIP1 DNAAF8 BDNF VWA2 MRPL49 SUFU ALDH1B1 TMEM87A KCNJ5-AS1 LOC253044 ZNF215 ZNF627 RHO ABHD5 BATF2 KIF11 CSAG3 TRIB1 POU2AF2 ZNF385C LOXL4 ZCCHC4 PLEKHG4B ZFP28
ZNF862 PTPRA TMEM184A LONP2 ENPEP PDZD7 ZNF606 MARCKSL1 MAML2 YY1AP1 CHRNA1 DNAJA4 SLC35F1 SLC38A5 DMRT3 SFTPB PCDH17 DLX1 CDH6 ALG1L2 HMMR DDX51 RAB7A NKIRAS1 ACVR2A
CFAP74 PLEKHH1 NDRG4 NAA16 TNRC18 ENDOD1 DNMT3A DPP8 TRMT9B SOCS7 CYP2S1 GINS4 ZNF625 KRTAP5-7 KRTAP4-2 ZNF785 SULF2 ORAI2 CC2D2A TRAF1 SEPHS2 CACNG7 ATP13A1 FCHSD1 AGER
GORAB EPG5 IMPG2 STAR PBLD AFDN CARF SEZ6L FAM174B PPA2 ZNF143 CARINH HOXC9 TGIF2LX NXF1 SLC26A1 TBX19 PCBD1 CHRNB2 TGIF2LY RAP2A ZNF791 KRT77 EIF3F NF1
MID1 LITAF TIMM50 GCM1 VPS53 ITM2B PCDH15 SETD9 ASAP1 RBL1 HDGFL3 TECPR1 TNFSF15 ABCC12 CYP19A1 BMP2 TNFSF14 WIPF2 DUSP19 SRGN TPPP IQCC SAMD12 DPP10 AGMAT
ATP11C GABRA3 SMYD4 TRH FANCD2 GREM1 UBR2 PYCR3 KCNJ16 CMPK1 FBXL13 UTP23 ACP3 ALAS1 SLC25A53 RAB27B APLP2 RIPK1 SRPK1 EMB CCN2 TASL CEACAM5 MTURN RAB3B
MIOX ANP32B PTAFR ZNF138 NFKBID TPP1 CNOT4 CHD2 FOXP1 CAMK1D MTM1 SLC50A1 DMAC2L MIGA1 OR4N4 SLCO2A1 SLC22A6 ATP5MG GPR82 BECN1 F2RL3 ST3GAL1 IL7R FAM184B NDUFA9
GPSM1 SLC6A20 BBOF1 JADE3 NMNAT1 ADRB3 COMMD2 DNASE2 ZNF347 FCRLA PRPS1 COG7 DHRS9 GSE1 SRBD1 TFAP2C MEX3B CPNE6 ADHFE1 XAF1 CHN1 PRRG3 NRF1 PEG10 MBD4
VSTM4 MSS51 CCL5 NME6 HTR3C PRDM7 SART1 GRIPAP1 SLC25A16 NLK CSN2 ZBED8L PLEKHH2
